Organism: Gallus gallus
Source: Gene Ontology annotations
Aspect: biological process
Evidence codes: IEA electronic annotation; IMP mutant phenotype

Genes annotated directly (1):
- JUN (Jun proto-oncogene, AP-1 transcription factor subunit): involved in, IMP (has input UniProtKB:Q9DGW5) PMID:14610205; IEA

Genes annotated directly: involved in, IEA (10):
- CCNT1 (cyclin T1)
- CDK9 (cyclin dependent kinase 9)
- CTDP1 (CTD phosphatase subunit 1)
- EP300 (E1A binding protein p300)
- NUCKS1 (nuclear casein kinase and cyclin dependent kinase substrate 1)
- SMARCA4 (SWI/SNF related, matrix associated, actin dependent regulator of chromatin, subfamily a, member 4)
- SMARCB1 (SWI/SNF related, matrix associated, actin dependent regulator of chromatin, subfamily b, member 1)
- SNW1 (SNW domain containing 1)
- TFAP4 (transcription factor AP-4)
- ZNF639 (zinc finger protein 639)

GO term: host-mediated activation of viral transcription
A process in which a host organism initiates, promotes, or enhances the normal execution of viral transcription, the synthesis of either RNA on a template of DNA or DNA on a template of RNA.
Identifier: GO:0043923
Synonyms: positive regulation by host of viral transcription; positive regulation of viral transcription by host
Parent terms: is a host-mediated perturbation of viral transcription; is a host-mediated activation of viral process
